GO term: axonal transport
Species: Homo sapiens
Database: Gene Ontology annotations
Description: The directed movement of organelles or molecules along microtubules in axons.
Identifier: GO:0098930
Synonyms: axon cargo transport; axoplasmic transport
Parent terms: is a axo-dendritic transport
Child terms with annotated genes: anterograde axonal transport (42); retrograde axonal transport (16); axonal transport of mitochondrion (21); axonal transport of messenger ribonucleoprotein complex (1)
Aspect: biological process
Evidence codes: IDA direct assay; IEA electronic annotation; IMP mutant phenotype; NAS non-traceable author statement; TAS traceable author statement

Genes annotated directly (4):
- ATG16L1 (autophagy related 16 like 1): involved in, IEA
- ATG5 (autophagy related 5): involved in, IEA
- MAPT (microtubule associated protein tau): involved in, TAS (occurs in CNS neuron (sensu Vertebrata)) PMID:26363795; NAS (occurs in neuron) PMID:28377597
- TMEM230 (transmembrane protein 230): involved in, IDA (occurs in midbrain) PMID:27270108; IMP (occurs in midbrain) PMID:27270108

Shown not to apply (1):
- DCTN1 (dynactin subunit 1): involved in, IMP PMID:18364389

Further genes annotated to more specific terms (59):
- AP3B2 (adaptor related protein complex 3 subunit beta 2)
- SYBU (syntabulin)
- BLOC1S3 (biogenesis of lysosomal organelles complex 1 subunit 3)
- ARMCX6 (armadillo repeat containing X-linked 6)
- HSPB1 (heat shock protein family B (small) member 1)
- DTNBP1 (dystrobrevin binding protein 1)
- DST (dystonin)
- SPAST (spastin)
- BLOC1S1 (biogenesis of lysosomal organelles complex 1 subunit 1)
- KIF5C (kinesin family member 5C)
- DYNC1H1 (dynein cytoplasmic 1 heavy chain 1)
- ARMC10 (armadillo repeat containing 10)
- KIF5A (kinesin family member 5A)
- AP3M1 (adaptor related protein complex 3 subunit mu 1)
- ARL8A (ARF like GTPase 8A)
- MGARP (mitochondria localized glutamic acid rich protein)
- KIF1B (kinesin family member 1B)
- KIF1A (kinesin family member 1A)
- ARMCX3 (armadillo repeat containing X-linked 3)
- ARMCX1 (armadillo repeat containing X-linked 1)
- NETO1 (neuropilin and tolloid like 1)
- KIF3B (kinesin family member 3B)
- DLG2 (discs large MAGUK scaffold protein 2)
- KIF1C (kinesin family member 1C)
- HSBP1 (heat shock factor binding protein 1)
- ARMCX2 (armadillo repeat containing X-linked 2)
- TMEM108 (transmembrane protein 108)
- KIF21A (kinesin family member 21A)
- BLOC1S2 (biogenesis of lysosomal organelles complex 1 subunit 2)
- AP3B1 (adaptor related protein complex 3 subunit beta 1)
- SOD1 (superoxide dismutase 1)
- HIF1A (hypoxia inducible factor 1 subunit alpha)
- OPA1 (OPA1 mitochondrial dynamin like GTPase)
- TRAK1 (trafficking kinesin protein 1)
- BLOC1S6 (biogenesis of lysosomal organelles complex 1 subunit 6)
- KIFC2 (kinesin family member C2)
- BLOC1S4 (biogenesis of lysosomal organelles complex 1 subunit 4)
- NEFL (neurofilament light chain)
- MAPK8IP3 (mitogen-activated protein kinase 8 interacting protein 3)
- AP3D1 (adaptor related protein complex 3 subunit delta 1)
- BLOC1S5 (biogenesis of lysosomal organelles complex 1 subunit 5)
- KIF4A (kinesin family member 4A)
- ACTR10 (actin related protein 10)
- PAFAH1B1 (platelet activating factor acetylhydrolase 1b regulatory subunit 1)
- RAB21 (RAB21, member RAS oncogene family)
- KIF3A (kinesin family member 3A)
- MAP1A (microtubule associated protein 1A)
- NEFH (neurofilament heavy chain)
- HAP1 (huntingtin associated protein 1)
- AP3M2 (adaptor related protein complex 3 subunit mu 2)
- TRIM46 (tripartite motif containing 46)
- RAB27B (RAB27B, member RAS oncogene family)
- AP3S1 (adaptor related protein complex 3 subunit sigma 1)
- AP3S2 (adaptor related protein complex 3 subunit sigma 2)
- ARL8B (ARF like GTPase 8B)
- KIF5B (kinesin family member 5B)
- HDAC6 (histone deacetylase 6)
- TERF2 (telomeric repeat binding factor 2)
- SNAPIN (SNAP associated protein)
